# MXD4 (MAX dimerization protein 4)

Organism: Homo sapiens
Source: ChEA3 tissue library, liver
Content: genes co-expressed with the factor in samples of this tissue

Co-expressed genes (300):
DYRK1B, ZBTB22, SLC39A13, C11orf68, BTBD2, ZBTB47, CTB-50L17.10, CTBP1, PIP5K1C, TAOK2, EVI5L, MBD3, DCTN1, LZTS2, KLHL22, CUEDC1, CUL7, SH3GL1, NAT14, BRF1, CSNK1G2, EVA1B, ZNF362, COL16A1, MAN1B1,
UBTD1, EFEMP2, MXRA8, WIZ, TLE5, COL1A2, BMP1, ZFTRAF1, SCARF2, GAA, RABEP2, SYDE1, MARVELD1, TOM1L2, TBC1D10B, SH3BP5L, SH3GLB2, PACS2, CAPNS1, TMEM115, FZR1, TEAD3, CHST14, UBXN6, PIK3R2,
LZTR1, FAM234A, HOMER3, ENTREP3, LEMD2, CARM1, GNA11, SPEG, ZDHHC8, B3GNT9, CHPF2, MEGF8, SSBP4, ZNF282, ZBTB4, PTK7, CTIF, ZNF865, CCDC102A, FAAP100, CD248, NISCH, PPP1R37, PNPLA6, EMILIN1,
ATF6B, PLPPR2, MAP2K2, KANK2, GTF2F1, HDAC5, EHD2, CACTIN, MGAT1, FBN1, B4GALT2, SLC12A9, FAP, SORBS3, COL3A1, RNF187, IFT140, OBSL1, ZNF428, MED15, DGCR2, DMWD, ABHD17A, FAM171A2, B3GALT6,
MIB2, MEIS3, PTOV1, COL5A1, QARS, AHDC1, SDF4, ZNF580, PI4KB, P3H3, COL1A1, AGAP3, LAYN, XAB2, SPARC, AMDHD2, CCDC80, MOXD1, TMEM259, GNAI2, ZNF668, NCKAP5L, UNC45A, PKD1, RP11-339B21.8,
PPP1R12C, TBC1D9B, THRA, LTBP3, HPS6, ZNF579, FKBP10, SUFU, ANKRD52, TMEM240, CTHRC1, DTX3, TBC1D22A, DRAP1, G6PC3, CLIP3, PRX, COL12A1, PLOD1, ZNF213, EXOC7, FASTK, RNF40, NUMBL, LAMB2,
RECK, TFE3, EVC, HSPB1, SEPTIN9, MXRA7, GNA12, ZNF512B, TTYH3, RNPEPL1, TMEM43, FLYWCH1, MYO9B, PEA15, MFAP2, ZNF358, RAI1, TBKBP1, FKBP9, SOX12, DGKZ, MAEA, SMARCD3, HCFC1R1, RTL8C,
STK25, METRN, RBM42, PHLDA3, TBCD, KIAA2013, GATD1, CFAP184, ZER1, LRRC17, FKBP8, CERCAM, VASN, DNAJB2, IP6K1, SIX5, ZNF775, PCBP4, SLC25A6, CAPN10, JCAD, ZNF777, PLOD3, NID2, LRRC41,
PLD3, TNPO2, GPX8, WNT5A, RAVER1, FZD2, GPSM1, C1orf122, CNPY4, GNB2, ADGRA2, PLEKHM2, PIGG, RANBP3, SLC38A10, PPP1R3F, RBM15B, TMEM8B, PIGT, GRN, MVP, CHPF, ZNF517, GAS6, ARAP1,
DVL1, ASIC1, CAPN15, NCDN, TRAF7, TIGD5, ADD1, SGTA, ZNF219, FBF1, ARHGEF17, ITGB5, P3H4, POLDIP3, SGSM2, CENPB, DGKQ, PRAG1, NLGN2, TSSK6, TTC7A, IPO13, ZNF74, SMG6, CCDC106,
RAB11FIP3, TSC2, TMEM184B, SCAF1, TSC22D4, MMP23B, SH2B1, MDGA1, AGPAT1, DKK3, AC006987.6, TRIP6, DPP7, ADAMTS2, KEAP1, SEMA3C, SCAMP4, AZIN2, PGLS, VPS39, RBCK1, TAB1, LOXL1, DVL3, HNRNPUL2-BSCL2,
NT5DC2, ESS2, RAB11FIP5, TMEM132A, LMF2, ZBTB17, NTM, MAPK3, ARSI, ABHD16B, ZBTB12, GYS1, GPC1, RGL2, RP11-958N24.1, FSTL1, MAN2B1, RIPOR1, ITM2C, ZNF768, ZNF251, AP5Z1, MAF1, E4F1, CD151
